Gene list: regulation of transcription from RNA polymerase II promoter (GO:0006357)
Species: Saccharomyces cerevisiae
Database: YeastEnrichr library GO Biological Process 2018
Set type: genes annotated to a Gene Ontology biological process

Genes (66):
- OAF3 (Oaf3p)
- GCR2 (Gcr2p)
- HDA3 (Hda3p)
- SOH1 (mediator complex subunit SOH1)
- HDA2 (Hda2p)
- HDA1 (histone deacetylase HDA1)
- SNF6 (Snf6p)
- NGG1 (histone acetyltransferase NGG1)
- SKN7 (kinase-regulated stress-responsive transcription factor SKN7)
- SWP82 (Swp82p)
- MED2 (Med2p)
- PPR1 (Ppr1p)
- SSN8 (cyclin-dependent protein serine/threonine kinase regulator SSN8)
- PHO85 (cyclin-dependent serine/threonine-protein kinase PHO85)
- SGV1 (cyclin-dependent serine/threonine protein kinase SGV1)
- RTT106 (Rtt106p)
- HAL1 (Hal1p)
- OAF1 (oleate-activated transcription factor OAF1)
- NOT5 (CCR4-NOT core subunit NOT5)
- LAP3 (bleomycin hydrolase)
- GLC7 (type 1 serine/threonine-protein phosphatase catalytic subunit GLC7)
- MET4 (Met4p)
- INO80 (chromatin-remodeling ATPase INO80)
- RFX1 (Rfx1p)
- EAF3 (Eaf3p)
- SUS1 (Sus1p)
- MED1 (Med1p)
- MED7 (mediator complex subunit MED7)
- SNF4 (AMP-activated serine/threonine-protein kinase regulatory subunit SNF4)
- MED8 (RNA polymerase II mediator complex subunit MED8)
- CDC28 (cyclin-dependent serine/threonine-protein kinase CDC28)
- GCR1 (transcription regulator GCR1)
- SNF2 (SWI/SNF catalytic subunit SNF2)
- SNF5 (Snf5p)
- PHO80 (Pho80p)
- KTI12 (Kti12p)
- SKO1 (Sko1p)
- SSN3 (cyclin-dependent serine/threonine protein kinase SSN3)
- HTA1 (histone H2A)
- EAF7 (Eaf7p)
- ACE2 (DNA-binding transcription factor ACE2)
- RPM2 (ribonuclease P)
- SUB1 (chromatin-binding transcription coactivator SUB1)
- FUN30 (DNA-dependent ATPase FUN30)
- XBP1 (Xbp1p)
- MED6 (mediator complex subunit MED6)
- HMS2 (Hms2p)
- STP2 (Stp2p)
- STP1 (Stp1p)
- HOG1 (mitogen-activated protein kinase HOG1)
- MED4 (Med4p)
- ADF1 (Adf1p)
- GTS1 (Gts1p)
- RDS2 (gluconeogenesis transcription factor RDS2)
- CAF16 (putative ATP-binding cassette family ATPase CAF16)
- TFA1 (transcription factor TFIIE subunit TFA1)
- RTR1 (RNA polymerase II subunit B1 CTD phosphatase RTR1)
- RTT109 (H3 histone acetyltransferase RTT109)
- RAP1 (DNA-binding transcription factor RAP1)
- RDS1 (Rds1p)
- SSN2 (Ssn2p)
- YAK1 (serine/threonine protein kinase YAK1)
- RME1 (Rme1p)
- NUP84 (Nup84p)
- RSP5 (NEDD4 family E3 ubiquitin-protein ligase)
- RTR2 (putative protein-serine/threonine phosphatase)
